Organism: Homo sapiens
Source: CellMarker 2.0
Tissue: Spleen
Condition: Undefined

Marker genes (2):
- FOXP3 (forkhead box P3): experiment (PMID 34678650)
- CD4 (CD4 molecule): experiment (PMID 34678650)

Cell type: Regulatory T(Treg) cell, Spleen, Undefined
Cell Ontology: CL:0000815
Papers: Drug-eluting immune checkpoint blockade antibody-nanoparticle conjugate enhances locoregional and systemic combination cancer immunotherapy through T lymphocyte targeting. Biomaterials 2021 (PMID 34678650)
